Set: Glycyrrhizic Acid
Species: Homo sapiens
Database: Harmonizome dataset CTD Gene-Chemical Interactions
Link: http://ctdbase.org/detail.go?type=chem&acc=D019695
Set type: chemical
Association: gene-chemical associations by manual literature curation
Measurement: association by literature curation

Genes (24):
ABCB11, AQP2, CASP2, CASP3, CASP6, CASP8, CASP9, CYP3A4, EPHX2, GPT, HMOX1, IL12A, IL12B, IL6, NFKB1, NOS2, NR1I2, PIK3CD, PIK3CG, PTGS2, RELA, REN, SLC22A2, TNF
